Organism: Gallus gallus
Source: Gene Ontology annotations
Aspect: cellular component
Evidence codes: IBA biological aspect of ancestor; IEA electronic annotation

Genes annotated directly (4):
- ASAP1 (ArfGAP with SH3 domain, ankyrin repeat and PH domain 1): is active in, IBA
- BIN2 (bridging integrator 2): is active in, IBA
- CD2AP (CD2 associated protein): is active in, IEA
- LPXN (leupaxin): is active in, IBA | located in, IEA

Genes annotated directly: located in, IEA (20):
- ADAM8 (ADAM metallopeptidase domain 8)
- AFAP1L1 (actin filament associated protein 1 like 1)
- AMOTL2 (angiomotin like 2)
- CTTN (cortactin)
- DBNL (drebrin like)
- DOCK5 (dedicator of cytokinesis 5)
- FERMT3 (FERM domain containing kindlin 3)
- FLII (FLII, actin remodeling protein)
- KIF9 (kinesin family member 9)
- PALLD (palladin, cytoskeletal associated protein)
- PHLDB2 (pleckstrin homology like domain family B member 2)
- PTPN12 (protein tyrosine phosphatase, non-receptor type 12)
- SCIN (scinderin)
- SH3GL1 (SH3 domain containing GRB2 like 1, endophilin A2)
- SH3PXD2A (SH3 and PX domains 2A)
- SH3PXD2B (SH3 and PX domains 2B)
- SRC (SRC proto-oncogene, non-receptor tyrosine kinase)
- SVIL (supervillin)
- TPM4 (tropomyosin 4)
- VCL (vinculin)

GO term: podosome
An actin-rich adhesion structure characterized by formation upon cell substrate contact and localization at the substrate-attached part of the cell, contain an F-actin-rich core surrounded by a ring structure containing proteins such as vinculin and talin, and have a diameter of 0.5 mm.
Identifier: GO:0002102
Parent terms: is a actin-based cell projection
